# Increased CSF isoleucine concentration

Organism: Homo sapiens
Source: Human Phenotype Ontology gene annotations

Abnormally increased levels of isoleucine in cerebrospinal fluid.

Genes with this phenotype in their diseases (1):
- DLD (dihydrolipoamide dehydrogenase): pyruvate dehydrogenase E3 deficiency (OMIM:246900, 1/1)

Identifier: HP:0500193
Synonyms: High levels of isoleucine in cerebrospinal fluid
Parent terms: is a Abnormal CSF isoleucine concentration
